GO term: histone deacetylase activity
Species: Danio rerio
Database: Gene Ontology annotations
Description: Removal of an acetyl group from a lysine residue in a histone.
Identifier: GO:0004407
Synonyms: histone deacetylase activity (NAD-independent)
Parent terms: is a protein lysine deacetylase activity; is a histone modifying activity
Child terms with annotated genes: histone deacetylase activity, NAD-dependent (5); histone H3K deacetylase activity (1); histone H4K deacetylase activity (1); histone deacetylase activity, hydrolytic mechanism (9)
Aspect: molecular function
Evidence codes: IBA biological aspect of ancestor; IEA electronic annotation; IMP mutant phenotype; ISS sequence or structural similarity

Genes annotated directly (7):
- hdac7a (histone deacetylase 7a): enables, IEA
- hdac7b (histone deacetylase 7b): enables, IBA
- hdac8 (histone deacetylase 8): enables, IEA; ISS; IBA
- kdm1a (lysine demethylase 1a): enables, IMP PMID:32444613
- sirt1 (sirtuin 1): enables, IEA
- sirt2 (sirtuin 2 (silent mating type information regulation 2, homolog) 2 (S. cerevisiae)): enables, ISS
- smyd4 (SET and MYND domain containing 4): enables, IMP PMID:30110327

Genes annotated directly: enables, IEA; IBA (6):
hdac1, hdac11, hdac12, hdac3, hdac4, hdac5

Further genes annotated to more specific terms (6):
cited1, sirt7, si:dkey-103i16.6, sirt3, hdac9b, sirt5
